Bone U2-OS BTO:0001938 CYTOSKEL BioRep2 heavy
Homo sapiens, Enrichr library ProteomicsDB 2020

Set type: proteins with high abundance in a cell line or tissue by mass spectrometry
Resource: https://www.proteomicsdb.org/

Genes (87):
- ACTB (actin beta)
- ADAT1 (adenosine deaminase tRNA specific 1)
- AHDC1 (AT-hook DNA binding motif containing 1)
- ARHGAP39 (Rho GTPase activating protein 39)
- BARD1 (BRCA1 associated RING domain 1)
- BCOR (BCL6 corepressor)
- CASZ1 (castor zinc finger 1)
- CAV1 (caveolin 1)
- CBFA2T2 (CBFA2/RUNX1 partner transcriptional co-repressor 2)
- CSPP1 (centrosome and spindle pole associated protein 1)
- DDX56 (DEAD-box helicase 56)
- EIF4A3 (eukaryotic translation initiation factor 4A3)
- EPC1 (enhancer of polycomb 1)
- ERH (ERH mRNA splicing and mitosis factor)
- EVI5 (ecotropic viral integration site 5)
- FAAP100 (FA core complex associated protein 100)
- FBL (fibrillarin rRNA 2'-O-methyltransferase)
- FBXO11 (F-box protein 11)
- FCER1G (Fc epsilon receptor Ig)
- GAR1 (GAR1 ribonucleoprotein)
- GTF2IRD1 (GTF2I repeat domain containing 1)
- H1-2 (H1.2 linker histone, cluster member)
- H1-4 (H1.4 linker histone, cluster member)
- H4C9 (H4 clustered histone 9)
- HIGD1A (HIG1 hypoxia inducible domain family member 1A)
- HNRNPA2B1 (heterogeneous nuclear ribonucleoprotein A2/B1)
- HNRNPA3 (heterogeneous nuclear ribonucleoprotein A3)
- HNRNPH1 (heterogeneous nuclear ribonucleoprotein H1)
- HNRNPM (heterogeneous nuclear ribonucleoprotein M)
- ITGB8 (integrin subunit beta 8)
- KDM6A (lysine demethylase 6A)
- KRT17 (keratin 17)
- LARP6 (La ribonucleoprotein 6, translational regulator)
- LATS1 (large tumor suppressor kinase 1)
- LGALS1 (galectin 1)
- LIMA1 (LIM domain and actin binding 1)
- LMNA (lamin A/C)
- LMNB1 (lamin B1)
- LMNB2 (lamin B2)
- LMTK2 (lemur tail kinase 2)
- LYST (lysosomal trafficking regulator)
- MANSC1 (MANSC domain containing 1)
- MYO1C (myosin IC)
- NDEL1 (nudE neurodevelopment protein 1 like 1)
- NDUFB10 (NADH:ubiquinone oxidoreductase subunit B10)
- PABPN1 (poly(A) binding protein nuclear 1)
- PHB2 (prohibitin 2)
- PHF12 (PHD finger protein 12)
- PHF21A (PHD finger protein 21A)
- PLEC (plectin)
- PLXNA2 (plexin A2)
- POLI (DNA polymerase iota)
- RALY (RALY heterogeneous nuclear ribonucleoprotein)
- REST (RE1 silencing transcription factor)
- RGL2 (ral guanine nucleotide dissociation stimulator like 2)
- RPL13A (ribosomal protein L13a)
- SAFB (scaffold attachment factor B)
- SENP6 (SUMO specific peptidase 6)
- SF3A3 (splicing factor 3a subunit 3)
- SIK2 (salt inducible kinase 2)
- SLC16A1 (solute carrier family 16 member 1)
- SLC25A4 (solute carrier family 25 member 4)
- SLC25A5 (solute carrier family 25 member 5)
- SLC25A6 (solute carrier family 25 member 6)
- SLTM (SAFB like transcription modulator)
- SNX14 (sorting nexin 14)
- SPTBN1 (spectrin beta, non-erythrocytic 1)
- SREBF2 (sterol regulatory element binding transcription factor 2)
- SRSF1 (serine and arginine rich splicing factor 1)
- SRSF2 (serine and arginine rich splicing factor 2)
- SRSF7 (serine and arginine rich splicing factor 7)
- STARD13 (StAR related lipid transfer domain containing 13)
- STOML2 (stomatin like 2)
- TBX3 (T-box transcription factor 3)
- TNRC18 (trinucleotide repeat containing 18)
- TNRC6C (trinucleotide repeat containing adaptor 6C)
- TOMM22 (translocase of outer mitochondrial membrane 22)
- TPCN1 (two pore segment channel 1)
- TRERF1 (transcriptional regulating factor 1)
- TTC21B (tetratricopeptide repeat domain 21B)
- USP40 (ubiquitin specific peptidase 40)
- VDAC1 (voltage dependent anion channel 1)
- VDAC2 (voltage dependent anion channel 2)
- VDAC3 (voltage dependent anion channel 3)
- VIM (vimentin)
- ZBTB2 (zinc finger and BTB domain containing 2)
- ZNF326 (zinc finger protein 326)
